PDK-1 messenger RNA (PDK-1 mRNA)
Therapeutic Target Database, literature-reported target

Gene: PDPK1
Synonyms: PDK1 (mRNA); HPDK1 (mRNA); 3-phosphoinositide-dependent protein kinase 1 (mRNA); 3-Phosphoinositide-dependent kinase-1 (mRNA); 3'-phosphoinositide dependent kinase 1 (mRNA)
Class: mRNA target
EC number: EC 2.7.11.1
Function: Its targets include: protein kinase B (PKB/AKT1, PKB/AKT2, PKB/AKT3), p70 ribosomal protein S6 kinase (RPS6KB1), p90 ribosomal protein S6 kinase (RPS6KA1, RPS6KA2 and RPS6KA3), cyclic AMP-dependent protein kinase (PRKACA), protein kinase C (PRKCD and PRKCZ), serum and glucocorticoid-inducible kinase (SGK1, SGK2 and SGK3), p21-activated kinase-1 (PAK1), protein kinase PKN (PKN1 and PKN2). Plays a central role in the transduction of signals from insulin by providing the activating phosphorylation to PKB/AKT1, thus propagating the signal to downstream targets controlling cell proliferation and survival, as well as glucose and amino acid uptake and storage. Negatively regulates the TGF-beta-induced signaling by: modulating the association of SMAD3 and SMAD7 with TGF-beta receptor, phosphorylating SMAD2, SMAD3, SMAD4 and SMAD7, preventing the nuclear translocation of SMAD3 and SMAD4 and the translocation of SMAD7 from the nucleus to the cytoplasm in response to TGF-beta. Activates PPARG transcriptional activity and promotes adipocyte differentiation. Activates the NF-kappa-B pathway via phosphorylation of IKKB. The tyrosine phosphorylated form is crucial for the regulation of focal adhesions by angiotensin II. Controls proliferation, survival, and growth of developing pancreatic cells. Participates in the regulation of Ca(2+) entry and Ca(2+)-activated K(+) channels of mast cells. Essential for the motility of vascular endothelial cells (ECs) and is involved in the regulation of their chemotaxis. Plays a critical role in cardiac homeostasis by serving as a dual effector for cell survival and beta-adrenergic response. Plays an important role during thymocyte development by regulating the expression of key nutrient receptors on the surface of pre-T cells and mediating Notch-induced cell growth and proliferative responses. Provides negative feedback inhibition to toll-like receptor-mediated NF-kappa-B activation in macrophages. Isoform 3 is catalytically inactive. Serine/threonine kinase which acts as a master kinase, phosphorylating and activating a subgroup of the AGC family of protein kinases.

Drugs by highest clinical status
Investigative: ISIS 29475; ISIS 29233; ISIS 29471; ISIS 29470; ISIS 29477; ISIS 29239; SU-6689 (inhibitor); ISIS 29257; MiR-375 (binder); ISIS 29256; ISIS 29232; ISIS 29224; ISIS 29255; ISIS 29469; ISIS 29223; ISIS 29246; ISIS 29236; ISIS 29243; ISIS 29219; ISIS 29234; BX-201 (inhibitor); ISIS 29244; ISIS 29237; BX-517 (inhibitor); (Z)-3-((1H-pyrrol-2-yl)methylene)indolin-2-one (inhibitor); NU-6102 (inhibitor)
